# V1R

Organism: Caenorhabditis elegans
Source: WormBase anatomy annotations

Seam hypodermal cell, postembryonic blast cell

Genes expressed here (19):
- cam-1 (Tyrosine-protein kinase receptor cam-1): WBPaper00003653
- cdh-3 (Cadherin-3): WBPaper00002636
- ceh-16 (Homeobox protein engrailed-like ceh-16): WBPaper00040986; WBPaper00024903
- ceh-20 (Homeobox protein ceh-20): WBPaper00025016
- cki-1 (Cyclin-dependent kinase inhibitor 1): WBPaper00003201
- cye-1 (G1/S-specific cyclin-E): WBPaper00005708
- daf-3 (Smad protein daf-3): WBPaper00002915
- dpy-19 (C-mannosyltransferase dpy-19): WBPaper00004437
- egl-18 (Putative transcription factor egl-18): WBPaper00042342
- hbl-1 (C2H2-type domain-containing protein;Hunchback-like protein): WBPaper00003392
- lin-14 (Protein lin-14): WBPaper00001137; WBPaper00001468
- lin-22 (Helix-loop-helix protein lin-22): WBPaper00053295
- mab-5 (Homeobox protein mab-5): uncertain, WBPaper00001639
- nhr-168 (Nuclear Hormone Receptor family): WBPaper00005281
- nhr-25 (Nuclear hormone receptor family member nhr-25): WBPaper00004124
- peb-1 (FLYWCH-type zinc finger-containing protein peb-1): WBPaper00024643
- plx-1 (Sema domain-containing protein): WBPaper00005257
- rnt-1 (Runt-related transcription factor rnt-1): WBPaper00026868
- scc-1 (Sister chromatid cohesion protein 1): WBPaper00005937

Genes expressed here: WBPaper00040986 (5):
lin-26, nhr-23, myrf-2, rbm-26, cdc-5L

Identifier: WBbt:0004904
Parent terms: is a seam cell; is a V cell
